GO term: positive regulation of locomotion involved in locomotory behavior
Species: Gallus gallus
Database: Gene Ontology annotations
Description: Any process that increases the frequency, rate, or extent of the self-propelled movement of a cell or organism from one location to another in a behavioral context; the aspect of locomotory behavior having to do with movement.
Identifier: GO:0090326
Parent terms: is a positive regulation of locomotion; is a positive regulation of behavior; is a regulation of locomotion involved in locomotory behavior
Regulates: positively regulates locomotion involved in locomotory behavior
Aspect: biological process
Evidence codes: IEA electronic annotation

Genes annotated directly (1):
- VPS35 (VPS35 retromer complex component): involved in, IEA
